Organism: Homo sapiens
Source: GeneSigDB
Tissue: Liver
Study organism: Human
Platform: Custom cDNA Array
Source paper: PMID 16247463, Table21

Genes (47):
ALB APOC1 APOE AVPR2 CCN1 CCN2 CES1 CHI3L1 CLU COL1A1 CSTB CTSS EPHX1 EPYC ERBB3 FGL1 FXN GLA GSTA2 GSTA3 IGFBP1 KCNK15 KRT20 LIF LTF
MLLT11 MMP1 MMP7 MORC3 MRAS NDRG1 ORM1 OTUB1 PLAU PRKACA SAA1 SAA4 SEMA5A SERPINE1 SLIT3 SPEG THBS1 TNC TSPY1 VIM XPNPEP2 ZBTB18

Signature: Liver_Lau06_50genes
Table 2. List of genes differentially expressed in H2P-CLU cells a Averaged expression ratios of H2P-CLU against H2P-Vec. b Gene functions inferred from Pubmed search.
